Organism: Homo sapiens
Source: Enrichr library Rummagene signatures
Set type: gene sets mined from supplementary tables of open-access papers
Resource: https://rummagene.com/

Labelled up (392):
AAK1, ABHD5, ACBD3, ADAM17, AGR2, AHI1, AKAP17A, AKAP17BP, AKAP9, ALKBH7, ANKRD12, AP1AR, ARCN1, ARF1, ARF4, ARFGAP3, ARL1, ARL4A, ARL5B, ARL8B, ARMCX1, ARMCX3, ASNS, ATF3, ATF4,
ATG101, ATXN1, AZI2, BBC3, BET1, BEX1, BEX2, BLOC1S6, BNIP3L, BOD1, BOD1L2, BRD2, BTG1, CALCOCO2, CALR, CALU, CAMTA2, CANX, CCDC174, CCDC186, CCPG1, CD44, CD55, CDK2AP2, CDV3,
CDYL, CEBPB, CEBPG, CHAC1, CHD2, CHMP2B, CHPF, CIRBP, CISD2, CKAP4, CKS1B, CLIC4, CLIP1, COPA, COPB1, COPB2, COPE, COPG1, COQ10B, CREBRF, CRELD2, CSGALNACT2, CTAGE1, CTAGE15, CTAGE4,
CTAGE6, CTAGE8, CTAGE9, CYCS, CYLD, DDIT3, DDIT4, DDOST, DDX10, DDX18, DDX21, DEK, DESI2, DHCR7, DNAJB11, DNAJB9, DNAJC10, DNAJC12, DNAJC3, DSEL, DST, DUSP1, DUSP10, EBP, EIF1,
EIF2A, EIF2AK3, EIF2S2, EIF4B, EIF4EBP1, EIF5, EPRS1, ERLEC1, ERP29, ERP44, ESRP1, FAM107B, FAM110B, FAM177A1, FAM241A, FBXO32, FDFT1, FDPS, FEM1C, FICD, FKBP11, FKBP14, FKBP2, FNIP1, FSIP1,
FTH1, FTL, GABARAPL1, GABARAPL3, GADD45A, GCLC, GCLM, GDF15, GEM, GFPT1, GHITM, GMPPB, GNL3, GOLGA2, GOLGA4, GOLGB1, GOLPH3L, GOLT1B, GORASP2, GOT1, GTF2F2, GTPBP2, H2AC25, HAX1, HBEGF,
HBP1, HDLBP, HECTD1, HERPUD1, HM13, HMGCR, HMGCS1, HMOX1, HOOK2, HSP90B1, HSP90B2P, HSPA13, HSPA5, HSPA9, HYOU1, IARS1, IBTK, IFRD1, INSIG1, IRF1, JMJD1C, JUN, JUND, KCMF1, KCNE4,
KDELR2, KLF6, KLHL24, LARP1B, LARP6, LDLR, LMAN1, LMAN2, LRRC59, LRRFIP1, LURAP1L, LYSMD3, LZTFL1, MAF1, MAFG, MANF, MAP1LC3B, MAP1LC3B2, MAP4, MAPK6, MBNL2, MCFD2, MCUR1, MED8, MGAT1,
MIA2, MIA3, MKNK2, MLEC, MORF4L2, MPHOSPH8, MRPS6, MSMO1, MT-ATP8, MT-CYB, MT-ND2, MT-ND4L, MT-ND5, MT1X, MT2A, MTDH, MTHFD2, MYDGF, NANS, NAPA, NARS1, NEDD4L, NEU1, NFE2L2, NFKBIA,
NIBAN1, NRBF2, NUCB2, NUPR1, OSBP, OSER1, OSTC, P4HB, PBRM1, PCMTD1, PDCD4, PDIA3, PDIA4, PDIA6, PELO, PGM3, PHACTR4, PHF20L1, PHGDH, PIM3, PJA2, PLCG2, PLPP5, PNPLA8, PNRC1,
PPIB, PPIF, PPP1R15A, PPP2R2A, PRELID3B, PRRC1, PSAP, RAB18, RAB5A, RAB9A, RABAC1, RALA, RASEF, RB1CC1, RBBP4, RBCK1, RBM39, RHOQ, RNF114, RNF187, RNMT, RPN1, RPN2, RPS27, RRAS2,
RRBP1, RSL24D1, RSRC2, RTN3, SARAF, SC5D, SCD, SDF2L1, SEC11C, SEC22B, SEC24D, SEC31A, SEC61A1, SEC61B, SEC61G, SEL1L, SELENOK, SELENOS, SEPHS2, SERP1, SESN2, SF3B5, SHMT2, SLC25A36, SLC30A1,
SLC35B1, SLC38A1, SLC38A2, SLC39A7, SLC3A2, SLC6A6, SLC7A1, SLC7A11, SLC9D1, SLK, SMG1, SMIM14, SON, SPAG9, SPCS2, SPCS3, SPIRE1, SPSB3, SPTY2D1, SQLE, SQSTM1, SREK1, SRP19, SRP54, SRP72,
SRPRA, SRPRB, SSR1, SSR2, SSR3, STK40, STX3, STX5, SUCO, SURF4, SYF2, TAF1D, TARS1, TAX1BP1, TCEA1, TCEAL9, TCP11L2, TDG, TFG, TGIF1, THRAP3, TIMM44, TKT, TMED10, TMED2,
TMED5, TMED7, TMED7-TICAM2, TMED9, TMEM106B, TMEM214, TMEM258, TMEM263, TMEM39A, TMEM41B, TMF1, TPT1, TPT1P8, TRA2A, TRAM1, TRIB1, TRIB3, TRIM27, TRIP11, TSC22D1, TSPYL2, TULP3, TXNRD1, UBC, UBE2B,
UBE2Z, UBXN1, UBXN4, UFM1, UNC5B, USO1, VAV3, VEGFA, WIPI1, XPOT, YIPF5, YPEL5, ZBTB21, ZBTB43, ZC3H7A, ZFAND2A, ZNF292

Set: PMC10103953-media-6.xlsx-up-gene
Study: PMC10103953
